Organism: Homo sapiens
Source: DGIdb

Targets (4):
- PIK3CA (phosphatidylinositol-4,5-bisphosphate 3-kinase catalytic subunit alpha): PharmGKB
- PIK3R1 (phosphoinositide-3-kinase regulatory subunit 1): PharmGKB
- NRAS (NRAS proto-oncogene, GTPase): PharmGKB
- EGFR (epidermal growth factor receptor): PharmGKB

Compound: egfr inhibitors
